Set: NOP16
Species: Homo sapiens
Database: Enrichr library huMAP
Set type: proteins that physically interact with the named protein or belong to its complex
Resource: http://proteincomplexes.org/

Genes (20):
- LYAR (Ly1 antibody reactive)
- DDX21 (DExD-box helicase 21)
- MYBBP1A (MYB binding protein 1a)
- IMP3 (IMP U3 small nucleolar ribonucleoprotein 3)
- DDX27 (DEAD-box helicase 27)
- PES1 (pescadillo ribosomal biogenesis factor 1)
- RPF2 (ribosome production factor 2 homolog)
- NOP56 (NOP56 ribonucleoprotein)
- STAU2 (staufen double-stranded RNA binding protein 2)
- ZNF771 (zinc finger protein 771)
- MRPS22 (mitochondrial ribosomal protein S22)
- TENT4B (terminal nucleotidyltransferase 4B)
- TSR1 (TSR1 ribosome maturation factor)
- DKC1 (dyskerin pseudouridine synthase 1)
- MPHOSPH10 (M-phase phosphoprotein 10)
- RBM28 (RNA binding motif protein 28)
- DHX30 (DExH-box helicase 30)
- EBNA1BP2 (EBNA1 binding protein 2)
- RPS5 (ribosomal protein S5)
- IMP4 (IMP U3 small nucleolar ribonucleoprotein 4)
